Pongo abelii: curated Gene Ontology annotations (part 4 of 20)
Source: UniProt-GOA
Evidence codes: IC inferred by curator; IDA direct assay; ISS sequence or structural similarity; NAS non-traceable author statement; ND no data

forebrain radial glial cell differentiation (biological process, GO:0021861)
- METTL14: involved in, ISS

fructose 1,6-bisphosphate metabolic process (biological process, GO:0030388)
- PFKL (ATP-dependent 6-phosphofructokinase, liver type): involved in, ISS

fructose 6-phosphate metabolic process (biological process, GO:0006002)
- HK1 (Hexokinase-1): involved in, ISS

fructose transmembrane transport (biological process, GO:0015755)
- SLC2A9: NOT involved in, ISS
- SLC2A3: NOT involved in, ISS

galactose transmembrane transport (biological process, GO:0015757)
- SLC2A3: involved in, ISS

galactosylceramide catabolic process (biological process, GO:0006683)
- GBA3: involved in, ISS

gamma-delta T cell activation (biological process, GO:0046629)
- CXADR: involved in, ISS

ganglioside catabolic process (biological process, GO:0006689)
- HEXA (Beta-hexosaminidase subunit alpha): involved in, ISS

gastrulation with mouth forming second (biological process, GO:0001702)
- UGDH: involved in, ISS

generation of precursor metabolites and energy (biological process, GO:0006091)
- OGDH: involved in, ISS
- GNPDA1: involved in, ISS
- DHTKD1 (2-oxoadipate dehydrogenase complex component E1): involved in, ISS
- ACOX1: involved in, ISS

genitalia development (biological process, GO:0048806)
- HNF1B: involved in, ISS

germinal center formation (biological process, GO:0002467)
- MEF2C: involved in, ISS
- DKFZp468I1913: involved in, ISS PMID:12354385

germline cell cycle switching, mitotic to meiotic cell cycle (biological process, GO:0051729)
- YTHDC2 (3'-5' RNA helicase YTHDC2): involved in, ISS

glial cell development (biological process, GO:0021782)
- PICK1: involved in, ISS

glial cell differentiation (biological process, GO:0010001)
- CDH2: involved in, ISS

glial cell migration (biological process, GO:0008347)
- TGFB2: involved in, ISS

glial cell-derived neurotrophic factor receptor signaling pathway (biological process, GO:0035860)
- GFRA2 (GDNF family receptor alpha-2): involved in, ISS

gliogenesis (biological process, GO:0042063)
- METTL14: involved in, ISS

glomerulus morphogenesis (biological process, GO:0072102)
- MEF2C: involved in, ISS
- DKFZp459G172: involved in, ISS

gluconeogenesis (biological process, GO:0006094)
- SLC39A14: acts upstream of, ISS

glucose 6-phosphate metabolic process (biological process, GO:0051156)
- GPI (Glucose-6-phosphate isomerase): involved in, ISS
- HK1: involved in, ISS

glucose homeostasis (biological process, GO:0042593)
- PRKAA1: involved in, ISS
- PRKAA2: involved in, ISS
- MBD5 (Methyl-CpG-binding domain protein 5): involved in, ISS

glucosylceramide catabolic process (biological process, GO:0006680)
- GBA3: involved in, ISS
- GBA1: involved in, ISS

glutamate metabolic process (biological process, GO:0006536)
- ALDH18A1: involved in, ISS
- GOT2: involved in, ISS
- GOT1: involved in, ISS

glutamate receptor signaling pathway (biological process, GO:0007215)
- FMR1: involved in, ISS

glutamate secretion (biological process, GO:0014047)
- KCNK1: involved in, ISS

glutathione derivative biosynthetic process (biological process, GO:1901687)
- GSTP1 (Glutathione S-transferase P): involved in, ISS

glutathione metabolic process (biological process, GO:0006749)
- GSTM2 (Glutathione S-transferase Mu 2): involved in, ISS

glyceraldehyde-3-phosphate biosynthetic process (biological process, GO:0046166)
- TPI1 (Triosephosphate isomerase): involved in, ISS

glycerol biosynthetic process (biological process, GO:0006114)
- GOT1: involved in, ISS

glycerol transmembrane transport (biological process, GO:0015793)
- AQP1: involved in, ISS

glycine metabolic process (biological process, GO:0006544)
- SHMT1: involved in, ISS
- GLYAT (Glycine N-acyltransferase): involved in, ISS

glycogen biosynthetic process (biological process, GO:0005978)
- GYS1 (Glycogen [starch] synthase, muscle): involved in, ISS

glycogen catabolic process (biological process, GO:0005980)
- GAA (Lysosomal alpha-glucosidase): involved in, ISS

glycolipid biosynthetic process (biological process, GO:0009247)
- ST3GAL6: involved in, ISS
- GBA1: involved in, ISS

glycolytic process (biological process, GO:0006096)
- UCP2: involved in, ISS
- ALDOA (Fructose-bisphosphate aldolase A): involved in, ISS
- PFKL: involved in, ISS
- ALDOB (Fructose-bisphosphate aldolase B): involved in, ISS
- PFKFB2 (6-phosphofructo-2-kinase/fructose-2,6-bisphosphatase 2): involved in, ISS

glycoprotein biosynthetic process (biological process, GO:0009101)
- ST3GAL6: involved in, ISS
- DDOST (Dolichyl-diphosphooligosaccharide--protein glycosyltransferase 48 kDa subunit): involved in, ISS
- DKFZp469B0824 (Conserved oligomeric Golgi complex subunit 7): involved in, ISS
- DAD1 (Dolichyl-diphosphooligosaccharide--protein glycosyltransferase subunit DAD1): involved in, ISS

glycoprotein catabolic process (biological process, GO:0006516)
- MAN2B2 (Epididymis-specific alpha-mannosidase): involved in, ISS

glycosaminoglycan biosynthetic process (biological process, GO:0006024)
- UXS1 (UDP-glucuronic acid decarboxylase 1): involved in, ISS

glyoxylate metabolic process (biological process, GO:0046487)
- MGAT4A: involved in, ISS
- AGXT (Alanine--glyoxylate aminotransferase): involved in, ISS

granulocyte chemotaxis (biological process, GO:0071621)
- ANXA1: involved in, ISS

granulocyte differentiation (biological process, GO:0030851)
- SRP54: involved in, ISS

growth hormone receptor signaling pathway via JAK-STAT (biological process, GO:0060397)
- JAK2: involved in, ISS

hair cell differentiation (biological process, GO:0035315)
- ERCC3: involved in, ISS

hair follicle development (biological process, GO:0001942)
- TGFB2: involved in, ISS

head development (biological process, GO:0060322)
- FLRT3: involved in, ISS
- IL11RA: involved in, ISS

heart development (biological process, GO:0007507)
- CXADR: involved in, ISS
- FLRT3: involved in, ISS
- TGFB2: involved in, ISS
- MEF2C: involved in, ISS
- TGFBR1: involved in, ISS
- SMYD4 (Protein-lysine N-methyltransferase SMYD4): involved in, ISS

heart looping (biological process, GO:0001947)
- MEF2C: involved in, ISS

heart morphogenesis (biological process, GO:0003007)
- TGFB2: involved in, ISS

hematopoietic progenitor cell differentiation (biological process, GO:0002244)
- SBDS: involved in, ISS
- TGFB1: involved in, ISS

hematopoietic stem cell differentiation (biological process, GO:0060218)
- LMBR1L: involved in, ISS

hematopoietic stem cell homeostasis (biological process, GO:0061484)
- SEPTIN4: involved in, ISS

heme biosynthetic process (biological process, GO:0006783)
- PGRMC1 (Membrane-associated progesterone receptor component 1): involved in, ISS
- ALAD (Delta-aminolevulinic acid dehydratase): involved in, ISS
- ATP5IF1: involved in, ISS

hemopoiesis (biological process, GO:0030097)
- FLCN: involved in, ISS

heparan sulfate proteoglycan biosynthetic process (biological process, GO:0015012)
- UGDH: involved in, ISS
- EXT1 (Exostosin-1): involved in, ISS
- SLC35D2 (Nucleotide sugar transporter SLC35D2): acts upstream of positive effect, ISS

hepoxilin biosynthetic process (biological process, GO:0051122)
- GSTM2: involved in, ISS
- GSTP1: involved in, ISS
- ALOX15: involved in, ISS

heterochromatin formation (biological process, GO:0031507)
- SUV39H1: involved in, ISS

heterochromatin organization (biological process, GO:0070828)
- LOXL2: involved in, ISS

heterophilic cell-cell adhesion (biological process, GO:0007157)
- CXADR: involved in, ISS
- AMIGO2 (Amphoterin-induced protein 2): involved in, ISS

hexadecanal metabolic process (biological process, GO:0046458)
- ALDH3A2 (Aldehyde dehydrogenase family 3 member A2): involved in, ISS

hippocampus development (biological process, GO:0021766)
- FGF13: involved in, ISS

histamine catabolic process (biological process, GO:0001695)
- HNMT (Histamine N-methyltransferase): involved in, ISS

histamine transport (biological process, GO:0051608)
- SLC22A2: involved in, ISS

histidyl-tRNA aminoacylation (biological process, GO:0006427)
- HARS1 (Histidine--tRNA ligase, cytoplasmic): involved in, ISS

histone mRNA catabolic process (biological process, GO:0071044)
- DCP2 (m7GpppN-mRNA hydrolase): involved in, ISS

homologous chromosome pairing at meiosis (biological process, GO:0007129)
- RNF212B: involved in, ISS

homophilic cell-cell adhesion (biological process, GO:0007156)
- AMIGO2: involved in, ISS

homotypic cell-cell adhesion (biological process, GO:0034109)
- CXADR: involved in, ISS

hormone catabolic process (biological process, GO:0042447)
- MME: involved in, ISS

host-mediated activation of viral transcription (biological process, GO:0043923)
- HPN: involved in, ISS in interaction with taxon 10407

host-mediated modulation of intestinal microbiota composition (biological process, GO:0048874)
- NAPEPLD: involved in, ISS

humoral immune response (biological process, GO:0006959)
- MEF2C: involved in, ISS

hyaluronan catabolic process (biological process, GO:0030214)
- HYAL3 (Hyaluronidase-3): involved in, ISS
- TGFB1: involved in, ISS

hydrogen peroxide biosynthetic process (biological process, GO:0050665)
- ACOX1: involved in, ISS

immature B cell differentiation (biological process, GO:0002327)
- FNIP1: involved in, ISS

immune response (biological process, GO:0006955)
- TNFAIP1: involved in, ISS
- GBP6: involved in, ISS (occurs in macrophage)

in utero embryonic development (biological process, GO:0001701)
- NBN: involved in, ISS
- DKFZp459C2431 (protein-tyrosine-phosphatase): involved in, ISS
- FLCN: involved in, ISS

inflammatory response (biological process, GO:0006954)
- CHI3L1: involved in, ISS
- ANXA1: involved in, ISS
- PJA2 (E3 ubiquitin-protein ligase Praja-2): involved in, ISS

inhibitory synapse assembly (biological process, GO:1904862)
- FGF13: involved in, ISS
- CLSTN3: involved in, ISS
- GABRA2 (Gamma-aminobutyric acid receptor subunit alpha-2): involved in, ISS
- GABRG2: involved in, ISS
- GABRA1 (Gamma-aminobutyric acid receptor subunit alpha-1): involved in, ISS

innate immune response (biological process, GO:0045087)
- PLD3 (5'-3' exonuclease PLD3): involved in, ISS
- MSRB1: involved in, ISS
- CYLD (Ubiquitin carboxyl-terminal hydrolase CYLD): involved in, ISS
- PJA2: involved in, ISS

inositol catabolic process (biological process, GO:0019310)
- MIOX (Inositol oxygenase): involved in, ISS

inositol metabolic process (biological process, GO:0006020)
- PPIP5K1 (Inositol hexakisphosphate and diphosphoinositol-pentakisphosphate kinase 1): involved in, ISS
- PPIP5K2 (Inositol hexakisphosphate and diphosphoinositol-pentakisphosphate kinase 2): involved in, ISS

insulin processing (biological process, GO:0030070)
- YIPF5 (Protein YIPF5): involved in, ISS

insulin receptor signaling pathway (biological process, GO:0008286)
- SLC39A14: acts upstream of, ISS
- C2CD5 (C2 domain-containing protein 5): involved in, ISS

integrin activation (biological process, GO:0033622)
- ITGB1BP1: involved in, ISS

integrin-mediated signaling pathway (biological process, GO:0007229)
- ITGB1BP1: involved in, ISS
- NME2: involved in, ISS

intermediate filament organization (biological process, GO:0045109)
- GFAP (Glial fibrillary acidic protein): involved in, ISS
- MTM1: involved in, ISS

intermembrane lipid transfer (biological process, GO:0120009)
- ESYT1 (Extended synaptotagmin-1): involved in, ISS

interstrand cross-link repair (biological process, GO:0036297)
- HMCES: involved in, ISS

intra-Golgi vesicle-mediated transport (biological process, GO:0006891)
- COPZ1 (Coatomer subunit zeta-1): involved in, ISS

intracellular calcium ion homeostasis (biological process, GO:0006874)
- RGN (Regucalcin): involved in, ISS
- ATP2C1: involved in, ISS
- RMDN3 (Regulator of microtubule dynamics protein 3): involved in, ISS

intracellular cholesterol transport (biological process, GO:0032367)
- GRAMD1C (Protein Aster-C): involved in, ISS

intracellular glucose homeostasis (biological process, GO:0001678)
- PIK3R1: involved in, ISS

intracellular iron ion homeostasis (biological process, GO:0006879)
- ATP6V0D1: involved in, ISS
- FBXL5: involved in, ISS
- ATP6V1A: involved in, ISS
- VMA12: involved in, ISS

intracellular manganese ion homeostasis (biological process, GO:0030026)
- ATP2C1: involved in, ISS

intracellular monoatomic cation homeostasis (biological process, GO:0030003)
- MINPP1 (Multiple inositol polyphosphate phosphatase 1): acts upstream of, ISS

intracellular monoatomic ion homeostasis (biological process, GO:0006873)
- RHCG: involved in, ISS

intracellular pH elevation (biological process, GO:0051454)
- CFTR: involved in, ISS

intracellular protein localization (biological process, GO:0008104)
- CACNG3 (Voltage-dependent calcium channel gamma-3 subunit): involved in, ISS
- RAP2A: involved in, ISS
- ERCC3: involved in, ISS
- PHYHIP (Phytanoyl-CoA hydroxylase-interacting protein): involved in, ISS
- DDX42: involved in, ISS
- LAMTOR1: involved in, ISS
- DKFZp468I1913: involved in, ISS PMID:15860730
- LAMTOR3: involved in, ISS

intracellular protein transmembrane transport (biological process, GO:0065002)
- C2CD5: involved in, ISS

intracellular protein transport (biological process, GO:0006886)
- DKFZp469B0824: involved in, ISS
- SNX6 (Sorting nexin-6): involved in, ISS
- EHD1: involved in, ISS

intracellular signal transduction (biological process, GO:0035556)
- SMAD2: involved in, ISS
- SIK2 (Serine/threonine-protein kinase SIK2): involved in, ISS
- OXSR1 (Serine/threonine-protein kinase OSR1): involved in, ISS
- FLCN: involved in, ISS
- SRPK1: involved in, ISS
- TGFBR1: involved in, ISS

intracellular triglyceride homeostasis (biological process, GO:0035356)
- LDAH: involved in, ISS

intracellular water homeostasis (biological process, GO:0009992)
- AQP1: involved in, ISS

intracellular zinc ion homeostasis (biological process, GO:0006882)
- SLC30A9 (Proton-coupled zinc antiporter SLC30A9, mitochondrial): involved in, ISS
- SLC39A14: involved in, ISS
- SLC39A9: involved in, ISS
- SLC39A7: involved in, ISS

intrinsic apoptotic signaling pathway (biological process, GO:0097193)
- MLLT11: involved in, ISS

intrinsic apoptotic signaling pathway by p53 class mediator (biological process, GO:0072332)
- DDX5: involved in, ISS
- HINT1 (Adenosine 5'-monophosphoramidase HINT1): involved in, ISS

intrinsic apoptotic signaling pathway in response to DNA damage (biological process, GO:0008630)
- FNIP2 (UDENN FNIP1/2-type domain-containing protein): involved in, ISS

intrinsic apoptotic signaling pathway in response to DNA damage by p53 class mediator (biological process, GO:0042771)
- SNW1 (SNW domain-containing protein 1): involved in, ISS
- AEN (Apoptosis-enhancing nuclease): involved in, ISS

iodide transport (biological process, GO:0015705)
- SLC26A7 (Anion exchange transporter): involved in, ISS

ionotropic glutamate receptor signaling pathway (biological process, GO:0035235)
- GRIA2 (Glutamate receptor 2): involved in, ISS

iron-sulfur cluster assembly (biological process, GO:0016226)
- CIAO3 (Cytosolic iron-sulfur assembly component 3): involved in, ISS
- HSPA9: involved in, ISS

isocitrate metabolic process (biological process, GO:0006102)
- IDH1: involved in, ISS

isoleucine transport (biological process, GO:0015818)
- SLC43A2: involved in, ISS

isoprenoid metabolic process (biological process, GO:0006720)
- NME1: involved in, ISS

isotype switching (biological process, GO:0045190)
- NBN: involved in, ISS
- RNF8: involved in, ISS

keratinocyte migration (biological process, GO:0051546)
- FERMT1: involved in, ISS

keratinocyte proliferation (biological process, GO:0043616)
- FERMT1: involved in, ISS

ketone body biosynthetic process (biological process, GO:0046951)
- HMGCL (Hydroxymethylglutaryl-CoA lyase, mitochondrial): involved in, ISS

ketone body catabolic process (biological process, GO:0046952)
- DKFZp459B1627 (Succinyl-CoA:3-ketoacid-coenzyme A transferase): involved in, ISS
- ADHFE1 (Hydroxyacid-oxoacid transhydrogenase, mitochondrial): involved in, ISS

ketone metabolic process (biological process, GO:0042180)
- DHRS4 (Dehydrogenase/reductase SDR family member 4): involved in, ISS

kidney development (biological process, GO:0001822)
- HNF1B: involved in, ISS
- MME: involved in, ISS
- ARL3: involved in, ISS

lactation (biological process, GO:0007595)
- GPAT4 (Glycerol-3-phosphate acyltransferase 4): involved in, ISS

lamellipodium morphogenesis (biological process, GO:0072673)
- SNX2 (Sorting nexin-2): involved in, ISS
- SNX1 (Sorting nexin-1): involved in, ISS
- WASF1: involved in, ISS

late endosome to lysosome transport (biological process, GO:1902774)
- ARL8B: involved in, ISS

late endosome to vacuole transport (biological process, GO:0045324)
- CHMP7: involved in, ISS

lateral ventricle development (biological process, GO:0021670)
- AQP1: involved in, ISS

learning (biological process, GO:0007612)
- FGF13: involved in, ISS

learning or memory (biological process, GO:0007611)
- MEF2C: involved in, ISS

lens fiber cell differentiation (biological process, GO:0070306)
- TDRD7 (Tudor domain-containing protein 7): involved in, ISS
- PLAAT3: involved in, ISS

lens morphogenesis in camera-type eye (biological process, GO:0002089)
- TDRD7: involved in, ISS

leucyl-tRNA aminoacylation (biological process, GO:0006429)
- LARS1 (Leucine--tRNA ligase, cytoplasmic): involved in, ISS

leukocyte chemotaxis (biological process, GO:0030595)
- SBDS: involved in, ISS

leukotriene B4 catabolic process (biological process, GO:0036101)
- DKFZp469M2229: involved in, ISS

linoleic acid metabolic process (biological process, GO:0043651)
- ALOX15: involved in, ISS

lipid biosynthetic process (biological process, GO:0008610)
- PRKAA1: involved in, ISS
- GPAT4: involved in, ISS
- PRKAA2: involved in, ISS

lipid catabolic process (biological process, GO:0016042)
- SIRT2: involved in, ISS
- PLAAT3: involved in, ISS

lipid droplet disassembly (biological process, GO:1905691)
- PLIN3: involved in, ISS
- PRKAA1: acts upstream of positive effect, ISS
- KAT5: acts upstream of positive effect, ISS
- PRKAA2: acts upstream of positive effect, ISS

lipid droplet formation (biological process, GO:0140042)
- ZFYVE1 (Zinc finger FYVE domain-containing protein 1): involved in, ISS
- PISD (Phosphatidylserine decarboxylase proenzyme, mitochondrial): involved in, ISS

lipid droplet fusion (biological process, GO:0160077)
- LDAH: involved in, ISS; acts upstream of positive effect, ISS (happens during cellular response to oleic acid)

lipid homeostasis (biological process, GO:0055088)
- NFE2L1: involved in, ISS PMID:22586274
- MTCH2 (Mitochondrial carrier homolog 2): involved in, ISS
- SURF4: involved in, ISS

lipid metabolic process (biological process, GO:0006629)
- ENPP6: involved in, ISS
- ALOX15: involved in, ISS
- ACOX1: involved in, ISS

lipid storage (biological process, GO:0019915)
- PLIN3: involved in, ISS

lipophagy (biological process, GO:0061724)
- RAB7A: involved in, ISS

lipoprotein transport (biological process, GO:0042953)
- VMP1: involved in, ISS
- SURF4: involved in, ISS

lipoxin A4 biosynthetic process (biological process, GO:2001303)
- ALOX15: involved in, ISS

lipoxygenase pathway (biological process, GO:0019372)
- ALOX15: involved in, ISS

liver development (biological process, GO:0001889)
- CDK5RAP3: involved in, ISS

locomotor rhythm (biological process, GO:0045475)
- ID2: involved in, ISS

long-chain fatty acid metabolic process (biological process, GO:0001676)
- ACSL3 (Fatty acid CoA ligase Acsl3): involved in, ISS
- DKFZp469M2229: involved in, ISS

long-term memory (biological process, GO:0007616)
- PJA2: involved in, ISS

long-term synaptic depression (biological process, GO:0060292)
- PLK2: involved in, ISS
- PICK1: involved in, ISS

long-term synaptic potentiation (biological process, GO:0060291)
- PLK2: involved in, ISS

lung development (biological process, GO:0030324)
- CHI3L1: involved in, ISS

lutein catabolic process (biological process, GO:0062172)
- BCO2: involved in, ISS

lycopene catabolic process (biological process, GO:1901176)
- BCO2: involved in, ISS

lymph node development (biological process, GO:0048535)
- RIPK3: involved in, ISS
- FADD: involved in, ISS
- RORC: involved in, ISS

lymphocyte activation (biological process, GO:0046649)
- SLC39A6: involved in, ISS

lymphocyte homeostasis (biological process, GO:0002260)
- WDR37 (WD repeat-containing protein 37): involved in, ISS

lysobisphosphatidic acid metabolic process (biological process, GO:2001311)
- ACP6 (Lysophosphatidic acid phosphatase type 6): involved in, ISS

lysosomal lumen acidification (biological process, GO:0007042)
- ATP6AP2: involved in, ISS
- VMA12: involved in, ISS

lysosomal lumen pH elevation (biological process, GO:0035752)
- SLC7A11: involved in, ISS

lysosomal protein catabolic process (biological process, GO:1905146)
- VMA12: involved in, ISS

lysosome localization (biological process, GO:0032418)
- BLOC1S1: involved in, ISS
- NDEL1 (Nuclear distribution protein nudE-like 1): involved in, ISS
- FAM98A (Protein FAM98A): involved in, ISS
- LAMTOR1: involved in, ISS
- ARL8B: involved in, ISS

lysosome organization (biological process, GO:0007040)
- TMEM63A (Mechanosensitive cation channel TMEM63A): involved in, ISS
- CLVS1 (Clavesin-1): involved in, ISS
- LAMTOR1: involved in, ISS
- AKTIP: involved in, ISS
- GBA1: involved in, ISS
- FHIP1B: involved in, ISS

mRNA 3'-end processing (biological process, GO:0031124)
- CSTF2 (Cleavage stimulation factor subunit 2): involved in, ISS
- PAF1: involved in, ISS
- NUDT21: involved in, ISS
- ZCCHC8 (Zinc finger CCHC domain-containing protein 8): involved in, ISS
- LEO1: involved in, ISS

mRNA 5'-splice site recognition (biological process, GO:0000395)
- SRSF1 (Serine/arginine-rich splicing factor 1): involved in, ISS

mRNA alternative polyadenylation (biological process, GO:0110104)
- NUDT21: involved in, ISS
- CPSF6: involved in, ISS

mRNA catabolic process (biological process, GO:0006402)
- DCP2: involved in, ISS
- NUDT12: involved in, ISS
- PNPT1: involved in, ISS

mRNA cis splicing, via spliceosome (biological process, GO:0045292)
- RBM22: involved in, ISS
- SDE2: involved in, ISS

mRNA destabilization (biological process, GO:0061157)
- METTL14: involved in, ISS
- PUM1: involved in, ISS
- FTO (Alpha-ketoglutarate-dependent dioxygenase FTO): involved in, ISS
- YTHDF3: involved in, ISS

mRNA export from nucleus (biological process, GO:0006406)
- NXF1 (Nuclear RNA export factor 1): involved in, ISS
- HNRNPA2B1 (Heterogeneous nuclear ribonucleoproteins A2/B1): involved in, ISS
- SARNP (SAP domain-containing ribonucleoprotein): involved in, ISS
- FMR1: involved in, ISS

mRNA processing (biological process, GO:0006397)
- METTL14: involved in, ISS
- NUDT21: involved in, ISS
- CMTR1: involved in, ISS

mRNA splicing, via spliceosome (biological process, GO:0000398)
- SNW1: involved in, ISS
- DDX46: involved in, ISS
- METTL14: involved in, ISS
- LSM8 (U6 snRNA-associated Sm-like protein LSm8): involved in, ISS
- CWC22 (Pre-mRNA-splicing factor CWC22 homolog): involved in, ISS
- SART3 (Spliceosome associated factor 3, U4/U6 recycling protein): involved in, ISS
- BCAS2 (Pre-mRNA-splicing factor SPF27): involved in, ISS
- PPIE (Peptidyl-prolyl cis-trans isomerase E): involved in, ISS
- IK (Protein Red): involved in, ISS
- PRPF3 (U4/U6 small nuclear ribonucleoprotein Prp3): involved in, ISS
- HTATSF1: involved in, ISS
- HNRNPA2B1: involved in, ISS
- CWC15 (Spliceosome-associated protein CWC15 homolog): involved in, ISS
- PRPF6 (Pre-mRNA-processing factor 6): involved in, ISS
- EFTUD2 (116 kDa U5 small nuclear ribonucleoprotein component): involved in, ISS
- PRPF38A (Pre-mRNA-splicing factor 38A): involved in, ISS
- LSM5 (U6 snRNA-associated Sm-like protein LSm5): involved in, ISS
- HNRNPC (Heterogeneous nuclear ribonucleoprotein C): involved in, ISS
- USP39 (Ubiquitin carboxyl-terminal hydrolase 39): involved in, ISS
- SF3B3 (Splicing factor 3B subunit 3): involved in, ISS

mRNA stabilization (biological process, GO:0048255)
- CIRBP: involved in, ISS
- VIP (Glucagon / GIP / secretin / VIP family domain-containing protein): involved in, ISS

mRNA transport (biological process, GO:0051028)
- FMR1: involved in, ISS

macroautophagy (biological process, GO:0016236)
- BECN1: involved in, ISS
- SQSTM1: involved in, ISS
- NBR1 (Next to BRCA1 gene 1 protein): involved in, ISS
- RAB2A: involved in, ISS
- ATG16L1: involved in, ISS

macrophage differentiation (biological process, GO:0030225)
- UCP2: involved in, ISS
- IL33 (Interleukin-33): involved in, ISS

magnesium ion transport (biological process, GO:0015693)
- NIPA2 (Magnesium transporter NIPA2): involved in, ISS
- MMGT1 (ER membrane protein complex subunit 5): involved in, ISS

maintenance of protein localization in endoplasmic reticulum (biological process, GO:0035437)
- RER1 (Protein RER1): involved in, ISS
- HSPA5 (Endoplasmic reticulum chaperone BiP): involved in, ISS

maintenance of protein location in nucleus (biological process, GO:0051457)
- ARL2BP (ADP-ribosylation factor-like protein 2-binding protein): involved in, ISS

malate-aspartate shuttle (biological process, GO:0043490)
- SLC25A12: involved in, ISS

male meiotic nuclear division (biological process, GO:0007140)
- ASZ1 (Ankyrin repeat, SAM and basic leucine zipper domain-containing protein 1): involved in, ISS

mammary gland alveolus development (biological process, GO:0060749)
- ID2: involved in, ISS

mammary gland epithelial cell proliferation (biological process, GO:0033598)
- ID2: involved in, ISS

manchette assembly (biological process, GO:1905198)
- CCDC181 (Coiled-coil domain-containing protein 181): involved in, ISS

manganese ion homeostasis (biological process, GO:0055071)
- SLC39A14: involved in, ISS

manganese ion transport (biological process, GO:0006828)
- ATP2C1: involved in, ISS

mannose metabolic process (biological process, GO:0006013)
- HK1: involved in, ISS

maturation of 5.8S rRNA from tricistronic rRNA transcript (SSU-rRNA, 5.8S rRNA, LSU-rRNA) (biological process, GO:0000466)
- WDR12 (Ribosome biogenesis protein WDR12): involved in, ISS

maturation of LSU-rRNA from tricistronic rRNA transcript (SSU-rRNA, 5.8S rRNA, LSU-rRNA) (biological process, GO:0000463)
- WDR12: involved in, ISS

maturation of SSU-rRNA (biological process, GO:0030490)
- NOL11 (Nucleolar protein 11): involved in, ISS

megakaryocyte differentiation (biological process, GO:0030219)
- UBA5: involved in, ISS

melanocyte differentiation (biological process, GO:0030318)
- MEF2C: involved in, ISS PMID:21610032

melanosome transport (biological process, GO:0032402)
- RAB11A (Ras-related protein Rab-11A): involved in, ISS

membrane biogenesis (biological process, GO:0044091)
- CLIP3: involved in, ISS

membrane disassembly (biological process, GO:0030397)
- PLAAT3: involved in, ISS

membrane docking (biological process, GO:0022406)
- CHP1: involved in, ISS

membrane fusion (biological process, GO:0061025)
- CHP1: involved in, ISS

membrane hyperpolarization (biological process, GO:0060081)
- CFTR: involved in, ISS

membrane invagination (biological process, GO:0010324)
- FCHO2: involved in, ISS

membrane organization (biological process, GO:0061024)
- CHP1: involved in, ISS

membrane protein ectodomain proteolysis (biological process, GO:0006509)
- PSEN1: involved in, ISS
- DKFZp459O1729 (Nicastrin): involved in, ISS
- DKFZp469O2418 (Nicastrin): involved in, ISS

membrane protein intracellular domain proteolysis (biological process, GO:0031293)
- RHBDD1: involved in, ISS

membrane protein proteolysis (biological process, GO:0033619)
- RHBDD1: involved in, ISS PMID:18953687; involved in, ISS PMID:22624035

membrane tubulation (biological process, GO:0097749)
- OPA1: involved in, ISS

membraneless organelle assembly (biological process, GO:0140694)
- FMR1: involved in, ISS

memory (biological process, GO:0007613)
- FGF13: involved in, ISS
- PLK2: involved in, ISS
- TAFA2 (Chemokine-like protein TAFA-2): involved in, ISS

mesenchymal cell differentiation (biological process, GO:0048762)
- TGFBR1: involved in, ISS

mesenchyme migration (biological process, GO:0090131)
- ACTA1 (Actin, alpha skeletal muscle): involved in, ISS
- ACTC1 (ACTC protein): involved in, ISS
- DKFZp469E0314 (ACTA2): involved in, ISS

mesendoderm development (biological process, GO:0048382)
- SMIM43 (Small integral membrane protein 43): involved in, ISS

mesoderm formation (biological process, GO:0001707)
- SMAD2: involved in, ISS

mesonephric epithelium development (biological process, GO:0072163)
- FGF1: involved in, ISS

metanephric mesenchymal cell differentiation (biological process, GO:0072162)
- DKFZp459D206: involved in, ISS

metanephric mesenchymal cell proliferation involved in metanephros development (biological process, GO:0072136)
- DKFZp459D206: involved in, ISS

metaphase chromosome alignment (biological process, GO:0051310)
- KIF22 (Kinesin-like protein KIF22): involved in, ISS

methionine transport (biological process, GO:0015821)
- SLC43A2: involved in, ISS

methylation (biological process, GO:0032259)
- HNMT: involved in, ISS
- INMT: involved in, ISS

methylglyoxal biosynthetic process (biological process, GO:0019242)
- TPI1: involved in, ISS

miRNA catabolic process (biological process, GO:0010587)
- PARN: involved in, ISS

miRNA processing (biological process, GO:0035196)
- PUM1: involved in, ISS

miRNA transcription (biological process, GO:0061614)
- DDX5: involved in, ISS

miRNA transport (biological process, GO:1990428)
- HNRNPA2B1: involved in, ISS

miRNA-mediated gene silencing by inhibition of translation (biological process, GO:0035278)
- DDX6: acts upstream of positive effect, ISS

miRNA-mediated post-transcriptional gene silencing (biological process, GO:0035195)
- FMR1: acts upstream of or within positive effect, ISS
- DHX9: involved in, ISS

microautophagy (biological process, GO:0016237)
- ATG16L1: involved in, ISS

microtubule anchoring at centrosome (biological process, GO:0034454)
- KIF3A: involved in, ISS

microtubule bundle formation (biological process, GO:0001578)
- CHP1: involved in, ISS
- ZNF207 (BUB3-interacting and GLEBS motif-containing protein ZNF207): involved in, ISS
- CCDC66: involved in, ISS

microtubule cytoskeleton organization (biological process, GO:0000226)
- TBCE (Tubulin-specific chaperone E): involved in, ISS
- MAP7D2: involved in, ISS
- CUL7: involved in, ISS
- GAPDH (Glyceraldehyde-3-phosphate dehydrogenase): involved in, ISS
